Relations of Homo sapiens COL20A1 in curated interaction databases, through Pathway Commons

COL20A1 interacts with ATP5MC3 (IntAct/BioGRID) [PMID 28514442, 33961781]; CDKN2C (IntAct/BioGRID) [PMID 28514442]; COL14A1 (IntAct/BioGRID) [PMID 28514442]; CPLX3 (BioGRID) [PMID 33961781]; FAM9B (IntAct/BioGRID) [PMID 25416956, 31515488]; FAT3 (BioGRID) [PMID 33961781]; GGACT (IntAct/BioGRID) [PMID 28514442, 33961781]; GLS (BioGRID) [PMID 33961781]; GPC3 (BioGRID) [PMID 33961781]; HSPA5 (BioGRID) [PMID 33961781]; JPT1 (BioGRID) [PMID 33961781]; MANBA (BioGRID) [PMID 33961781]; MEIS1 (IntAct/BioGRID) [PMID 28514442]; MIA2 (BioGRID) [PMID 33961781]; NRP2 (BioGRID) [PMID 33961781]; NUDT16 (BioGRID) [PMID 33961781]; PBX2 (IntAct/BioGRID) [PMID 28514442]; PPP2CA (BioGRID) [PMID 33961781]; RAD23A (BioGRID) [PMID 33961781]; REL (IntAct/BioGRID) [PMID 25416956]; TEX11 (IntAct/BioGRID/HPRD) [PMID 16189514, 25416956]; TSC2 (IntAct/BioGRID) [PMID 28514442, 33961781]; UBE2B (BioGRID) [PMID 33961781]; USP47 (BioGRID) [PMID 33961781].